Organism: Sus scrofa
Source: Gene Ontology annotations
Aspect: biological process
Evidence codes: ISS sequence or structural similarity

Genes annotated directly (1):
- BAG6 (BAG cochaperone 6): involved in, ISS

Further genes annotated to more specific terms (1):
ATAT1

GO term: internal peptidyl-lysine acetylation
The addition of an acetyl group to a non-terminal lysine residue in a protein.
Identifier: GO:0018393
Parent terms: is a internal protein amino acid acetylation; is a peptidyl-lysine acetylation
Child terms with annotated genes: alpha-tubulin acetylation (1)
